Organism: Rattus norvegicus
Source: PTMsigDB
Category: kinase substrate sites curated by PhosphoSitePlus

Substrates and sites (2):
- Pkn1 (protein kinase N1): S577; T504; T64; S377; S579; S534; T778; S612
- Ppp1r14a (protein phosphatase 1, regulatory (inhibitor) subunit 14A): T38

Kinase: PKN1/Pkn1
